electron transport coupled proton transport (GO:0015990)
Mus musculus, miEAA, GO Annotations indirect mature

microRNAs (1):
- mmu-miR-541-5p
